# phosphatidylinositol-3,5-bisphosphate 3-phosphatase activity (GO:0052629)

Organism: Mus musculus
Source: miEAA, GO Annotations indirect mature

microRNAs (8):
- mmu-let-7b-5p
- mmu-miR-136-5p
- mmu-miR-15a-5p
- mmu-miR-223-3p
- mmu-miR-26a-5p
- mmu-miR-301b-3p
- mmu-miR-324-3p
- mmu-miR-9-5p
